Organism: Caenorhabditis elegans
Source: Alliance of Genome Resources disease annotations
Evidence codes: IEA electronic annotation

Associated genes (1):
- hsp-60 (Chaperonin homolog Hsp-60, mitochondrial;Heat shock protein 60): implicated via orthology, IEA based on HSPD1 (Hsa)

Disease: hypomyelinating leukodystrophy 4
A hypomyelinating leukodystrophy characterized by autosomal recessive inheritance of hypotonia, nystagmus, psychomotor developmental delay, and severe hypomyelinating leukoencephalopathy that has material basis in homozygous mutation in the HSPD1 gene on chromosome 2q33.
Identifier: DOID:0060789
Synonyms: HLD4; MITCHAP60 disease; mitochondrial HSP60 chaperonopathy; Pelizaeus-Merzbacher-like disease due to HSPD1 mutation
Parent terms: is a autosomal recessive disease; is a hypomyelinating leukodystrophy; is a mitochondrial metabolism disease
